Organism: Homo sapiens
Source: Enrichr library Rare Diseases GeneRIF Gene Lists
Set type: genes associated with a disease
Resource: https://www.ncbi.nlm.nih.gov/gene/about-generif

Genes (10):
- CALM1 (calmodulin 1)
- CALM2 (calmodulin 2)
- CALM3 (calmodulin 3)
- CASQ2 (calsequestrin 2)
- CAVIN1 (caveolae associated protein 1)
- KCNJ2 (potassium inwardly rectifying channel subfamily J member 2)
- KCNN4 (potassium calcium-activated channel subfamily N member 4)
- RYR1 (ryanodine receptor 1)
- RYR2 (ryanodine receptor 2)
- TRDN (triadin)

Gene set: Polymorphic catecholergic ventricular tachycardia
